familial partial lipodystrophy type 1
Danio rerio, Alliance of Genome Resources disease annotations

A familial partial lipodystrophy characterized by loss of adipose tissue that is confined to the extremities with normal or increased fat in other areas of the body.

Identifier: DOID:0070207
Synonyms: familial partial lipodystrophy, Kobberling type; familial partial lipodystrophy, Köbberling type; FPLD1
Parent terms: is a familial partial lipodystrophy
Evidence codes: IEA electronic annotation

Associated genes (1):
- notch3 (notch receptor 3): implicated via orthology, IEA based on NOTCH3 (Hsa)
